GO term: specification of anterior mesonephric tubule identity
Species: Bos taurus
Database: Gene Ontology annotations
Description: The process in which the tubules of the anterior mesonephros acquire their identity.
Identifier: GO:0072168
Parent terms: is a specification of mesonephric tubule identity; part of anterior mesonephric tubule development
Aspect: biological process
Evidence codes: IEA electronic annotation; ISS sequence or structural similarity

Genes annotated directly (1):
- OSR1 (odd-skipped related transcription factor 1): involved in, ISS; IEA
